# spastic ataxia 8

Organism: Homo sapiens
Source: Rat Genome Database disease ontology annotations
Evidence codes: IAGP association of genotype and phenotype

A spastic ataxia that is characterized by onset of primarily motor dysfunction within the first year of life and that has material basis in homozygous mutation in the NKX6-2 gene on chromosome 8q21.

Genes annotated directly (1):
- NKX6-2 (NK6 homeobox 2): IAGP from ClinVar; IAGP from OMIM; IAGP from ClinVar PMID:25741868; 2 more

Identifier: DOID:0080252
Synonyms: NKX6-2-RELATED CONDITION; NKX6-2-RELATED DISORDERS; spastic ataxia 8, autosomal recessive, with hypomyelinating leukodystrophy; SPAX8
Parent terms: is a autosomal recessive disease; is a spastic ataxia; is a leukodystrophy
